Organism: Mus musculus
Source: miEAA, miRTarBase mature

microRNAs (1):
mmu-let-7b-5p

microRNA set: Gtf3c2
